L-glucuronate reductase activity
Sus scrofa, Gene Ontology annotations

Catalysis of the reaction: L-gulonate + NADP+ = D-glucuronate + H+ + NADPH.

Identifier: GO:0047939
Synonyms: glucuronate reductase activity
Parent terms: is a oxidoreductase activity, acting on the CH-OH group of donors, NAD or NADP as acceptor
Aspect: molecular function
Evidence codes: IEA electronic annotation; ISS sequence or structural similarity

Genes annotated directly (2):
- AKR1A1 (aldo-keto reductase family 1 member A1): enables, IEA; ISS
- AKR1B1 (aldo-keto reductase family 1 member B): enables, IEA
